Phenotype: abnormal cytokinesis checkpoint
Species: Schizosaccharomyces pombe
Database: PomBase single-locus phenotype annotations
Description: A cell cycle checkpoint phenotype in which the cytokinesis checkpoint of a mitotic cell cycle is abnormal. The cytokinesis checkpoint normally delays the G2/M transition of a mitotic cell cycle if cytokinesis was not completed correctly in the previous cell cycle. In a mutant, the checkpoint may fail to arrest or delay cell cycle progression under appropriate conditions, or the incidence or duration of arrest or delay may differ from wild type under any specified set of conditions.
Identifier: FYPO:0003830
Synonyms: abnormal cytokinesis after mitosis checkpoint; abnormal mitotic cell cycle cytokinesis checkpoint
Parent terms: is a abnormal mitotic cell cycle checkpoint
Child terms with annotated genes: abolished cytokinesis checkpoint (1)

Genes whose perturbation gives this phenotype (2):
- byr4 (two-component GAP Byr4): byr4+ (wild_type, Overexpression, microscopy) PMID:8682866
- rad24 (14-3-3 protein Rad24): rad24delta (deletion, microscopy) PMID:16085489

Further genes annotated to more specific terms (1):
- cdc14 (SIN component Cdc14)
